Relations of Homo sapiens LRP5 in MSigDB transcription factor motif sets, through Pathway Commons

LRP5 has its expression controlled by AR; ATP12A; BPTF; CBFA2T2; CBFA2T3; ESRRA; ETS1; ETS2; FOXA1; FOXF2; FOXM1; FOXO3; FOXO4; IRF1; LEF1; MAX; MEF2A; MYC; MYOD1; MYOG; NHLH1; NR3C1; PAX4; REPIN1; RUNX1.
LRP5 has its expression controlled by SRF; SRY; STAT1; STAT5A; STAT6; TAL1; TCF3; TCF4; TEF; VSX1; ZBTB18; ZEB1.